Organism: Nakaseomyces glabratus CBS 138
Source: Gene Ontology annotations
Aspect: biological process
Evidence codes: IEA electronic annotation

Genes annotated directly (3):
- CAGL0K10076g: acts upstream of or within, IEA
- CAGL0A00781g: acts upstream of or within, IEA
- CAGL0F07051g: acts upstream of or within, IEA

Further genes annotated to more specific terms (5):
VPS27, RSP5, CAGL0G01430g, CAGL0E06226g, CAGL0G08063g

GO term: protein targeting to vacuole
The process of directing proteins towards the vacuole, usually using signals contained within the protein.
Identifier: GO:0006623
Synonyms: protein vacuolar targeting; protein-vacuolar targeting; protein-vacuole targeting; vacuolar protein sorting
Parent terms: is a protein targeting; is a intracellular protein transport; is a vacuolar transport; is a protein localization to vacuole; is a establishment of protein localization to vacuole
Child terms with annotated genes: cytoplasm to vacuole targeting by the NVT pathway (5)
